Organism: Mus musculus
Source: Mouse Genome Informatics, Mammalian Phenotype annotations of single-gene genotypes

Genes whose perturbation gives this phenotype (15):
- Ak6 (adenylate kinase 6): Ak6<tm1.1Zhexf>/Ak6<+> PMID:27477389
- Angel2 (angel homolog 2): Angel2<em1Gpt>/Angel2<em1Gpt> PMID:36180430
- Cdk5rap1 (CDK5 regulatory subunit associated protein 1): Cdk5rap1<tm1.2Tomik>/Cdk5rap1<tm1.2Tomik> PMID:25738458
- Csde1 (cold shock domain containing E1, RNA binding): Csde1<tm1Fda>/Csde1<tm1Fda> PMID:28386023
- Eef1d: Eef1d<tm1.2Mkma>/Eef1d<tm1.2Mkma> PMID:30333725
- Eif3e: Eif3e<tm1Fshb>/Eif3e<+> PMID:30087825
- Eif3f: Eif3f<tm1(KOMP)Vlcg>/Eif3f<+> PMID:31026345
- Eif4e: Eif4e<Tn(pb-Act-RFP)1Xwu>/Eif4e<Tn(pb-Act-RFP)1Xwu> PMID:34013332
- Lsm14b (LSM family member 14B): Lsm14b<tm1a(KOMP)Mbp>/Lsm14b<tm1a(KOMP)Mbp> PMID:37083226
- Manf (mesencephalic astrocyte-derived neurotrophic factor): Manf<tm1a(KOMP)Wtsi>/Manf<tm1a(KOMP)Wtsi> PMID:29082311; Manf<tm1a(KOMP)Wtsi>/Manf<tm1a(KOMP)Wtsi> PMID:24726366
- Mrps12 (mitochondrial ribosomal protein S12): Mrps12<em1.2Afi>/Mrps12<em1.2Afi> PMID:31721250; Mrps12<em2.2Afi>/Mrps12<em2.2Afi> PMID:31721250
- Mrps34 (mitochondrial ribosomal protein S34): Mrps34<m1Anu>/Mrps34<m1Anu> PMID:25816300
- Rack1 (receptor for activated C kinase 1): Rack1<tm1Sbif>/Rack1<+> PMID:23212600
- Rnh1 (ribonuclease/angiogenin inhibitor 1): Rnh1<tm1Rall>/Rnh1<tm1Rall> PMID:29408805
- Ythdf1 (YTH N6-methyladenosine RNA binding protein 1): Ythdf1<em1Chhe>/Ythdf1<em1Chhe> PMID:30401835

Further genes annotated to more specific terms (1):
n-TRtct5

Phenotype: abnormal translation
any anomaly in the cellular metabolic process in which a protein is formed, using the sequence of a mature mRNA molecule to specify the sequence of amino acids in a polypeptide chain; translation is mediated by the ribosome, and begins with the formation of a ternary complex between aminoacylated initiator methionine tRNA, GTP, and initiation factor 2, which subsequently associates with the small subunit of the ribosome and an mRNA; translation ends with the release of a polypeptide chain from the ribosome
Identifier: MP:0013272
Synonyms: abnormal protein anabolism; abnormal protein biosynthesis; abnormal protein biosynthetic process; abnormal protein formation; abnormal protein synthesis; abnormal protein translation
Parent terms: is a abnormal metabolism; is a abnormal intracellular organelle physiology
Child terms with annotated genes: abnormal translational elongation (1)
